GO term: myosin II filament
Species: Sus scrofa
Database: Gene Ontology annotations
Description: A bipolar filament composed of myosin II molecules.
Identifier: GO:0097513
Parent terms: is a myosin filament
Aspect: cellular component
Evidence codes: IEA electronic annotation

Genes annotated directly (1):
- MYH9 (myosin heavy chain 9): located in, IEA
